CATSPERZ (Homo sapiens): relations recorded in curated interaction databases

CATSPERZ interacts with AMD1 (BioGRID) [PMID 33961781]; HSPA8 (BioGRID) [PMID 33961781]; SELENOO (BioGRID) [PMID 33961781].